Organism: Escherichia coli K-12
Source: Gene Ontology annotations
Aspect: molecular function
Evidence codes: IEA electronic annotation; NAS non-traceable author statement

Genes annotated directly (3):
- cysA: enables, IEA
- cysU: enables, IEA
- cysW: enables, IEA

Complexes and other annotated entities (2):
- Sulfate/thiosulfate ABC transporter complex, sbp variant: enables, NAS PMID:7608089
- Sulfate/thiosulfate ABC transporter complex, cypP variant: enables, NAS PMID:7608089

GO term: ABC-type sulfate transporter activity
Enables the transfer of a solute or solutes from one side of a membrane to the other according to the reaction: ATP + H2O + sulfate(out) = ADP + phosphate + sulfate(in).
Identifier: GO:0015419
Synonyms: sulfate ABC transporter
Parent terms: is a sulfate transmembrane transporter activity; is a ABC-type transporter activity
